GO term: cellular response to oxidative stress
Species: Danio rerio
Database: Gene Ontology annotations
Description: Any process that results in a change in state or activity of a cell (in terms of movement, secretion, enzyme production, gene expression, etc.) as a result of oxidative stress, a state often resulting from exposure to high levels of reactive oxygen species, e.g. superoxide anions, hydrogen peroxide (H2O2), and hydroxyl radicals.
Identifier: GO:0034599
Parent terms: is a response to oxidative stress; is a cellular response to chemical stress
Child terms with annotated genes: cellular response to reactive oxygen species (8)
Aspect: biological process
Evidence codes: IBA biological aspect of ancestor; IEA electronic annotation; IGI genetic interaction; IMP mutant phenotype; ISS sequence or structural similarity

Genes annotated directly (4):
- pip4p1a (phosphatidylinositol-4,5-bisphosphate 4-phosphatase 1a): acts upstream of or within, IGI with ZFIN:ZDB-GENO-260225-3 PMID:38168055
- pip4p2 (phosphatidylinositol-4,5-bisphosphate 4-phosphatase 2): acts upstream of or within, IGI with ZFIN:ZDB-GENO-260225-3 PMID:38168055
- pip4p1b (phosphatidylinositol-4,5-bisphosphate 4-phosphatase 1b): acts upstream of or within, IGI with ZFIN:ZDB-GENO-260225-3 PMID:38168055
- reep1 (receptor accessory protein 1): acts upstream of or within, IMP PMID:36834939

Genes annotated directly: involved in, ISS (6):
keap1a, keap1b, park7, sirt2, brf2, atf4a

Genes annotated directly: involved in, IEA (4):
- lonp1 (lon peptidase 1, mitochondrial)
- pycr1a (pyrroline-5-carboxylate reductase 1a)
- pycr1b (pyrroline-5-carboxylate reductase 1b)
- rad52 (RAD52 homolog, DNA repair protein)

Genes annotated directly: involved in, IBA (11):
fancc gpx1a gpx1b gpx2 gpx3 gpx4a gpx4b gpx8 gpx9 msraa msrab

Further genes annotated to more specific terms (8):
adprs cygb1 cygb2 mb prdx1 romo1 sod1 sod3b
